positive regulation of establishment of protein localization
Homo sapiens, Gene Ontology annotations

Any process that activates or increases the frequency, rate or extent of establishment of protein localization.

Identifier: GO:1904951
Synonyms: positive regulation of establishment of protein localisation; positive regulation of protein positioning; positive regulation of protein recruitment; up regulation of establishment of protein localisation; up regulation of establishment of protein localization; up regulation of protein positioning
Parent terms: is a positive regulation of biological process; is a regulation of establishment of protein localization
Regulates: positively regulates establishment of protein localization
Child terms with annotated genes: positive regulation of protein transport (225); positive regulation of protein targeting to membrane (25); positive regulation of establishment of protein localization to telomere (3)
Aspect: biological process
Evidence codes: IDA direct assay; IEA electronic annotation; IMP mutant phenotype; ISS sequence or structural similarity

Genes annotated directly (6):
- CEP120 (centrosomal protein 120): involved in, IMP PMID:27185865
- CEP135 (centrosomal protein 135): involved in, IMP PMID:27185865
- CEP295 (centrosomal protein 295): involved in, IMP PMID:27185865
- CORO2B (coronin 2B): acts upstream of or within, IDA PMID:29162887
- CPAP (centrosome assembly and centriole elongation protein): involved in, IMP PMID:27185865
- TREM2 (triggering receptor expressed on myeloid cells 2): involved in, ISS; IEA

Further genes annotated to more specific terms (251):
A0ABJ7H8I7 AACS ABAT ABCC8 ABCG1 ACHE ACSL3 ACSL4 ADAM8 ADAM9 ADCY8 ADORA2A AKAP5 AKT1 AKT2 ALDOA ANG ANK3 ANKRD1 ANP32B ANXA13 APBB1 APBB3 APOE APP
ARF6 ARRB1 ASPH ATP13A2 ATP2C1 B3GAT3 BAD BAG3 BAIAP3 BCAP31 BLK BMP6 BSG C1QTNF3 C2CD2L C2CD5 CACNA2D1 CACNG4 CAMK1 CAMP CAPN10 CARTPT CASR CCT6A CD2AP
CD33 CD38 CDH1 CDK1 CEMIP CEP131 CEP290 CHP1 CHP2 CHRM1 CIB1 CLN3 CNST DMAP1 DNM1L DOC2B DYNLL1 ECT2 EDEM1 EDEM2 EFCAB7 EFNA5 EMD EP300 ERBB2
EXPH5 F2RL1 FAM170A FFAR1 FGA FGB FGG FLNA FRMD4A FYN GAS6 GCG GCK GHRL GIPR GLUD1 GNAS GOLPH3 GOLPH3L GPER1 GPLD1 GPRC6A GSK3B HCAR2 HCLS1
HDAC3 HLA-DRB1 HNF1A HPCA HRAS HSP90AA1 HYAL2 ICE1 IER3IP1 IGF1 IL13 IL1A IL1B INS IPO5 IRS2 ISL1 ITGAM ITGB1BP1 ITGB2 JAK2 JUP KCNB1 KIF20B LEP
LINC01134 LRRC8A MAVS MCU MDM2 MIEF1 MIEF2 MIR199B MLLT6 MLXIPL MRGPRE MTCL1 MYH10 MYO18A MYRIP NADK NEUROD1 NKX6-1 NLGN2 NMU NNAT NR0B2 NR1H4 OAZ1 OAZ2
OAZ3 OR51E2 OSBP OXCT1 PAK1 PCK2 PCM1 PCNT PDCD10 PDX1 PDZK1 PGRMC1 PIK3R1 PIK3R2 PLA2G1B PLA2G6 PLK3 POFUT3 POFUT4 PPARD PPARG PPIA PPID PPP3CB PRKACA
PRKACB PRKACG PRKCA PRKCD PRKD1 PRKN PRNP PRP4K PRR5L PSMD9 PTPN23 RAB29 RAC1 RACK1 RAN RAPGEF3 RAPGEF4 RBM22 RBP4 RFX6 RIPOR1 RPH3AL RUFY3 RXRA SFN
SIRT3 SIRT6 SLC2A2 SLC30A8 SMAD3 SOX4 STOM STX4 SYBU SYTL4 TARDBP TCAF1 TCAF2 TCAF2C TCF7L2 TCP1 TENM1 TGFB1 TGFB2 TGFB3 TLR2 TLR4 TM7SF3 TMED10 TMEM181
TMEM97 TNF TPR TRIM28 TRPA1 TRPM4 TRPM5 TSG101 TUNAR UBR5 UCN3 UNC13B VAMP2 VEGFC VPS28 VPS35 WLS WRAP53 XBP1 XPO4 YWHAE ZC3H12A ZDHHC2 ZFAND1 ZIC1
ZPR1
